microRNA set: negative regulation of interleukin-10 production (GO:0032693)
Species: Mus musculus
Database: miEAA, GO Annotations indirect mature

microRNAs (21):
mmu-miR-301b-3p, mmu-miR-1958, mmu-miR-210-3p, mmu-miR-34a-5p, mmu-miR-34a-3p, mmu-miR-466i-5p, mmu-miR-19b-3p, mmu-miR-466k, mmu-miR-298-5p, mmu-miR-1929-5p, mmu-miR-149-5p, mmu-let-7b-5p, mmu-miR-148a-3p, mmu-miR-16-5p, mmu-miR-125a-5p, mmu-miR-26a-5p, mmu-miR-17-5p, mmu-miR-466l-5p, mmu-miR-124-5p, mmu-miR-125b-5p, mmu-miR-466d-5p
